Set: spinal dysraphism
Species: Homo sapiens
Database: Harmonizome dataset HPO Gene-Disease Associations
Description: OMIM mapping confirmed by DO. [LS]. (Human Disease Ontology, DOID_1089)
Link: http://compbio.charite.de/hpoweb/showterm?id=HP:0010301
Set type: phenotype
Association: gene-phenotype associations by mapping disease genes to disease phenotypes
Measurement: association by data aggregation

Genes (107):
UFD1, INPP5E, CHRNG, SOX11, FANCF, TMEM216, LMX1B, PTCH1, WNT7A, NF1, CUL7, FANCE, PTPN11, MASP1, SUFU, OFD1, NSDHL, LARGE1, FKRP, H19, HES7, MEOX1, FANCA, FANCB, PALB2,
ELN, BRIP1, CREBBP, FLNA, LIMK1, FANCG, PTCH2, SMARCB1, GP1BB, TBX6, PSAT1, GRIP1, KCNQ1OT1, GMPPB, PIK3CA, RAD51C, SALL4, FLNB, SMARCE1, BMS1, COMT, BRCA2, KIF22, BRAF, FANCI,
IKBKG, ARID1B, GTF2IRD1, POMT1, FREM2, FRAS1, MESP2, FANCL, LFNG, SMARCA4, BMPER, CLIP2, B3GLCT, ERCC4, IRF6, SC5D, POMGNT1, RMRP, DLL3, PHGDH, FANCC, VANGL1, ARID1A, RECQL4, FUZ,
TBL2, RAB23, RAF1, AMER1, RBM8A, FKTN, GTF2I, LIG4, GDF3, TBX1, BAZ1B, SLX4, CCBE1, PAX3, NSUN2, IGF2, DACT1, SLC25A19, POMT2, HOXD13, B3GALNT2, GDF6, HIRA, PORCN, TNXB,
ARVCF, FANCM, VANGL2, RFC2, ZSWIM6, MYH3, FANCD2
